Organism: Homo sapiens
Source: Enrichr library Cancer Cell Line Encyclopedia
Set type: genes highly expressed in a cancer cell line relative to other lines
Resource: https://portals.broadinstitute.org/ccle/home

Genes (236):
JAKMIP3, AHSG, CFHR2, TRPV1, PAH, ALB, UGT1A6, APOA1, RNF115, AANAT, CYP2B6, HNF4A, CYP2C19, CREB3L3, GLYCTK, C3orf85, SEC16B, HCN4, HKDC1, TACR1, HAMP, PRAP1, TINAG, UGT2A3, SLCO2B1,
ANGPTL3, CPB2, GCKR, CP, GLDN, STBD1, UGT2B4, SLC26A6, PLA2G12B, C8A, MAT1A, VIL1, ANKRD33, C8B, SLC19A3, SLC23A1, SERPINA1, ADH6, AACSP1, FGG, GC, KRT83, CRIP3, CD247, TRIM31,
BMP6, RGN, NUDT17, HPD, GPR135, FMO9P, EPS8L3, LOC100505985, BHMT2, HHIPL2, ASGR2, AGT, F2RL2, CYP4F11, SLC23A3, BAAT, AMBP, SLC7A9, NCF2, CCDC198, FGL1, ANG, KIAA0319, DUSP9, HGD,
ADORA2A-AS1, ACMSD, CHST13, NRCAM, TMEM176A, ZNF229, RBP4, ADH1C, SERPIND1, IGFBP1, PRSS37, CLEC2L, HJV, SPECC1, TCF24, ASPA, ANXA13, APOH, CDHR2, TF, NPFFR2, HNF1A, CTAG2, FGB, XK,
TGM3, GLP2R, CIDEC, SLC47A1, APCS, FAM133A, SLC22A9, CYP2C18, AFM, CPLX2, POLR3C, SULT2A1, CYP24A1, ACOT12, LOC100505750, APOB, ADH1A, VNN1, CDHR5, HAO1, APOA2, AADAC, ABCC6, B3GALT1, HP,
H1-1, GPC3, MTTP, SLC25A18, OSGIN1, DIRAS2, ABCA4, SLC5A9, ONECUT1, LOC401317, ALOX12P2, PAQR9, UBD, NMRAL2P, INGX, TRPM6, ENTPD5, SCARNA17, RASL12, VPS13D, CYP2C9, ALDH1L1, MAP2, MIA2, SPINK1,
C5, LOC100506816, NR1H4, AMT, FGA, LINC00862, AGTR1, CD36, MBL2, SLC5A11, ORM2, CYP4A11, VTN, VSIG10L, C6, LBP, ABCA6, MIR9-1HG, CD163, LIPC, TBC1D12, ZNF300P1, SLC8B1, NEURL2, NR0B1,
GSTA1, SERPINA6, IL17RE, UPB1, AKR1C4, LINC00488, SCGB1C1, NPC1L1, NPY1R, TAAR3P, LRP1B, HABP2, LINC00311, AFP, LOC100652994, SLC29A3, LOC150577, UGT2B15, ADAM23, STPG2, APOC3, F2, LOC389023, PON1, GLTPD2,
BBOX1, RBM19, SPRYD4, SERPINA10, ASGR1, MAIP1, BMP2, SLC22A11, PRODH2, TM4SF4, KLB, SGK2, LIN7A, GLA, ORM1, MSC, VSIG1, DNAH12, SOST, NSUN3, SLC51B, NPB, F5, ABCC2, SERPINC1,
CYP1A1, ITIH2, C2, LOC100292680, FCRL4, LGALS4, TM4SF5, LOC388780, OR1J4, A1CF, FABP1

Gene list: HUH1 LIVER
